# regulation of translation at postsynapse

Organism: Homo sapiens
Source: Gene Ontology annotations
Aspect: biological process
Evidence codes: IBA biological aspect of ancestor; IEA electronic annotation

Any process that regulates translation occurring at the postsynapse.

Genes annotated directly (1):
- EEF2K (eukaryotic elongation factor 2 kinase): involved in, IBA; IEA

Further genes annotated to more specific terms (3):
CYFIP1, EIF4E, EIF4A3

Identifier: GO:0140245
Parent terms: is a regulation of translation at synapse
Child terms with annotated genes: regulation of translation at postsynapse, modulating synaptic transmission (3)
